Organism: Sus scrofa
Source: Gene Ontology annotations
Aspect: biological process
Evidence codes: IBA biological aspect of ancestor; IEA electronic annotation; ISS sequence or structural similarity

Genes annotated directly (3):
- VIL1 (villin 1): involved in, IBA; IEA; ISS
- SCIN (scinderin): involved in, IBA; IEA
- GSN (gelsolin): involved in, IEA; ISS; IBA

Genes annotated directly: involved in, IBA (9):
- A0A287BRC5
- CFL2 (cofilin 2)
- AVIL (advillin)
- SVIL (supervillin)
- FLII (FLII actin remodeling protein)
- DSTN (destrin, actin depolymerizing factor)
- VILL (villin like)
- CAPG (capping actin protein, gelsolin like)
- CFL1 (cofilin 1)

Further genes annotated to more specific terms (2):
GMFB, GMFG

GO term: actin filament severing
The process in which an actin filament is broken down into smaller filaments.
Identifier: GO:0051014
Synonyms: F-actin severing
Parent terms: is a actin filament-based process
Child terms with annotated genes: actin filament debranching (2)
